Transcription factor: ZNF696 (zinc finger protein 696)
Species: Homo sapiens
Database: ChEA3 tissue library, ovary
Content: genes co-expressed with the factor in samples of this tissue

Co-expressed genes (300):
ZFP41, JRK, RP11-809H16.3, RPS12P27, SCRIB, GEMIN4, LRRC14, KCNJ5-AS1, C8orf82, RP11-501C14.7, RECQL4, RP11-752P2.1, CPSF1, RPRD1B, HSF1, TONSL, RP11-207F8.1, RP5-882O7.4, HNRNPA1P5, RPS2P4, CLUH, RP11-615I2.3, MTCO1P46, RPL14P5, SPDYE12,
AC004076.7, SIGLEC6, FUT5, AC004980.7, RP11-281O15.7, FBXL6, TRMT61A, RRS1, RP11-344P13.3, HMGXB3, GOLGA8Q, RP11-48L13.1, RP11-602M11.4, CEACAMP4, WIZP1, RP3-355L5.3, RP11-93H10.1, GLI4, CTC-448F2.6, RP4-734P14.4, CTC-344H19.6, CDNF, SHMT1P1, NUCLEOLINP2, SLC52A2,
VDAC1P4, PELP1, CD46P1, MAGEB6, GRPR, KRT8P46, RP11-162A12.3, REXO1L3P, RBMXL2, CTD-2375G15.1, GLULP5, MICD, OR2A3P, PRAMEF32P, CCNJP1, ARHGAP39, RPS2P45, RP11-335E14.1, AC003080.4, POLD1, PHB1P15, OR11I1P, ASS1P10, FBXW5, OR13A1,
RP11-32B5.2, PSMC1P7, TGIF1P1, BPIFB9P, MPRIP, PTBP1, HNRNPM, FEM1AP2, NDOR1, ADAM3B, RP4-816N1.8, VPS35P1, GBF1, GAPDHP52, ARFRP1, RPL21P41, RP11-540B6.2, HSPD1P5, RP11-700P18.2, SLC5A11, ZNF280A, BOLA2P1, XPOTP1, WDR5, IRAK1,
RP11-286H14.4, SACK1G, RTEL1-TNFRSF6B, PPP1R16A, EEFSEC, HTR1DP1, FAM217A, MROH1, REXO1L10P, RP11-473P24.2, ART4, DUSP8P5, KIFC2, CTU1, ENTR1, HIRA, PMPCA, CNTROB, L3HYPDH, GYG1P1, GS1-388B5.1, PPP2R5E, DGCR6, RPL7AP2, IGF2BP2,
RNF126, SLC27A4, RP11-573M3.3, PXN, WRAP73, RPL7P40, PDZD7, PRSS37, MTHFD1, GPAA1, PRPF19, HGH1, BOP1, IMPDH1P6, DGCR8, PTGES2, SGSM2, ZC3H3, NIBAN2, AQP4, SUMO2P6, ASB6, AC005517.3, RP3-425P12.4, DUS1L,
PDCD11, ZNF541, CTD-3105H18.16, PYCR3, FAM86JP, MAP2K2, RP11-757O6.6, RP11-511I11.2, CCDC85C, RP11-1110J8.1, SHARPIN, ABHD14B, PCBP4, RTEL1, MYPOP, RP11-6L6.2, ACTG1P17, TIGD5, BCS1L, MS4A15, RP11-288K12.1, NLE1, AC098614.2, PLEC, KRT18P62,
ZNF598, HNRNPA1P49, SLC9A8, PHB1P4, GRWD1, HMGN2P28, KLHL34, NAPB, WHAMM, PWP1, TMCC1P1, ZNF592, SHPK, KRT17P2, RP11-497H16.8, PPRC1, HSPA8P15, XXBAC-B33L19.15, EEF1D, CPLANE2, OR13I1P, MPP3, ESS2, EIF2B1, LIMS2,
UBE3B, MED22, DUS2, RBM14, CARD10, FAM86B3P, RGS17P1, SYNGR1, GCN1, PLEKHG4, RP11-346E8.1, DHX16, RP11-597D13.7, ATP5F1AP4, POLR3H, ARMH4, CHRM4, TGFBRAP1, CTD-2544L4.1, AKT1S1, POFUT2, MAEA, ITGA2B, MRGBP, LIG1,
PDZD9, TCOF1, OGFOD2, TATDN2P2, SURF6, RSU1P2, KLC1, NSUN2, ZNF787, BCL2L2-PABPN1, ZNF707, C1orf159, FLYWCH1, LYAR, ATAD3A, C17orf78, ZNF512B, KCTD5, PNMA3, FRG2KP, PPIL2, SH3GL1P1, RPS6KA4, SACK1H, RP11-544A12.5,
PKMYT1, RP11-584P21.4, MAPKBP1, RP11-385D13.1, KLC2, ARFGAP1, MTCYBP16, TRAP1, AC003002.4, HMGA1, CTC-512J12.7, BTNL8, SLC2A6, IFITM5, TNFRSF6B, PRELID1, TTLL12, FPGS, MOB2, PNKP, KHSRP, ANKRD19P, FBXL8, ZNF517, EHD1,
ERCC2, RAB17, CBX8, PTGER1, SLC19A1, CTU2, ARRDC1, ENSAP2, FANCA, CTD-2302E22.1, STPG4, RPS26P3, OR1S1, TEAD4, AC009948.7, DLK2, SNRNP70, MAP4K2, CTD-2192J16.22, PLXNA1, HGS, NSUN5P1, BRF1, ENTREP2, KHNYN
